Curated gene-disease associations, DisGeNET
Organism: Homo sapiens
Each line gives the genes, then the name.

COL4A3, COL4A4 -> Alport syndrome, dominant type
COL4A3, COL4A4 -> Alport syndrome, recessive type
ALMS1 -> Alstrom Syndrome
TNFSF11, ALPL -> Alveolar Bone Loss
ASPSCR1, TFE3 -> Alveolar Soft Part Sarcoma
FOXF1, STRA6 -> Alveolar capillary dysplasia
CTSC, PON1 -> Alveolar pyorrhea
ABCA7 -> Alzheimer Disease 9
PSEN1 -> Alzheimer Disease, Familial, 3, with Spastic Paraparesis and Apraxia
PSEN1 -> Alzheimer disease, familial, type 3
ATIC, RPE65, LCA5 -> Amaurosis
GUCY2D -> Amaurosis congenita of Leber, type 1
CNNM4 -> Amaurosis hypertrichosis
HEXA -> Amaurotic Familial Idiocy
BRAF, SMO -> Ameloblastoma
KLK4 -> Amelogenesis Imperfecta, Hypomaturation Type, Iia1
MMP20 -> Amelogenesis Imperfecta, Hypomaturation Type, Iia2
WDR72 -> Amelogenesis Imperfecta, Hypomaturation Type, Iia3
AMELX -> Amelogenesis Imperfecta, Hypomaturation Type, with Snow-Capped Teeth
ENAM -> Amelogenesis Imperfecta, Type IB
DLX3 -> Amelogenesis Imperfecta, Type IV
ENAM -> Amelogenesis Imperfecta, Type Ic
FAM20A -> Amelogenesis imperfecta nephrocalcinosis
KLK4 -> Amelogenesis imperfecta pigmented hypomaturation type
ROGDI -> Amelogenesis imperfecta, hypocalcified type (primary and secondary teeth)
DLX3 -> Amelogenesis imperfecta, hypomaturation hypoplasia type with taurodontism
ACTC1, RASGRF1, GJD2 -> Ametropia
ACY1 -> Aminoacylase 1 deficiency
ASPA -> Aminoacylase 2 Deficiency
MPLKIP -> Amish Brittle Hair Brain Syndrome
ST3GAL5 -> Amish Infantile Epilepsy Syndrome
KCNT1 -> Amygdalo-Hippocampal Epilepsy
AGL -> Amylo-1,6-glucosidase deficiency
TTR -> Amyloid Neuropathies, Familial
TTR -> Amyloid Polyneuropathy, British Type (disorder)
TTR -> Amyloid Polyneuropathy, Iowa Type
TTR -> Amyloid Polyneuropathy, Swiss Type
GPNMB -> Amyloidosis cutis dyschromia
TTR, FGA, RET -> Amyloidosis, Familial
IL31RA, OSMR -> Amyloidosis, Primary Cutaneous
